# Leber congenital amaurosis 15

Organism: Caenorhabditis elegans
Source: Alliance of Genome Resources disease annotations
Evidence codes: IEA electronic annotation

A Leber congenital amaurosis that has material basis in mutation in the TULP1 gene on chromosome 6p21.3.

Associated genes (1):
- tub-1 (Tubby protein homolog 1): implicated via orthology, IEA based on TULP1 (Hsa)

Identifier: DOID:0110189
Synonyms: LCA15
Parent terms: is a autosomal recessive disease; is a Leber congenital amaurosis
